Organism: Homo sapiens
Source: GenCC gene-disease validity submissions

Genes (3):
- SCN10A (sodium voltage-gated channel alpha subunit 10): supportive (autosomal dominant, Orphanet) PMID:23115331
- SCN11A (sodium voltage-gated channel alpha subunit 11): supportive (autosomal dominant, Orphanet) PMID:24776970
- SCN9A (sodium voltage-gated channel alpha subunit 9): supportive (autosomal dominant, Orphanet) PMID:21698661

Disease: sodium channelopathy-related small fiber neuropathy
Identifier: MONDO:0017629
